larval dorsal sensory cluster
Drosophila melanogaster, Alliance of Genome Resources curated wild-type expression

Cluster of sense organs, and the somas and dendrites of sensory neurons, located dorsally, close to the surface of a larval segment (Campos-Ortega and Hartenstein, 1997). It lies above the dorsal insertion of the lateral transverse muscles, outside the dorsal intersegmental muscles (Campos-Ortega and Hartenstein, 1997). The pattern of sense organs and neurons is highly similar in segments A1-7, and slightly modified in the thoracic segments (Campos-Ortega and Hartenstein, 1997). The axons of neurons in this cluster fasciculate with the intersegmental nerve (Campos-Ortega and Hartenstein, 1997).

Identifier: FBbt:00007296
Synonyms: dorsal group of sensory organs; embryonic/larval thoracic/abdominal dorsal sensory cluster; larval thoracic/abdominal dorsal sensory cluster
Parent terms: is a sensory cluster; part of larva
Child terms with annotated genes: larval thoracic dorsal sensory cluster (2)

Genes expressed here (1):
- unc-119 (unc-119): (embryonic stage 16, RNA in situ) PMID:10858820; (embryonic stage 17, RNA in situ) PMID:10858820

Further genes annotated to more specific terms (2):
- futsch (futsch)
- tau (tau)
